BIBW-2992
Homo sapiens, DSigDB

Evidence: kinase inhibitor profiling, Kinome Scan panel

Targets (12):
- DYRK1A (dual specificity tyrosine phosphorylation regulated kinase 1A): Kd 970.0 nM
- PHKG2 (phosphorylase kinase catalytic subunit gamma 2): Kd 470.0 nM
- ERBB2 (erb-b2 receptor tyrosine kinase 2): Kd 5.0 nM
- BLK (BLK proto-oncogene, Src family tyrosine kinase): Kd 220.0 nM
- EGFR (epidermal growth factor receptor): Kd 0.12 nM; Kd 0.23 nM; Kd 0.1 nM; Kd 0.2 nM
- HIPK4 (homeodomain interacting protein kinase 4): Kd 360.0 nM
- LCK (LCK proto-oncogene, Src family tyrosine kinase): Kd 570.0 nM
- EPHA6 (EPH receptor A6): Kd 340.0 nM
- ERBB4 (erb-b2 receptor tyrosine kinase 4): Kd 6.3 nM
- ABL1 (ABL proto-oncogene 1, non-receptor tyrosine kinase): Kd 870.0 nM; Kd 500.0 nM; Kd 420.0 nM; Kd 230.0 nM
- GAK (cyclin G associated kinase): Kd 79.0 nM
- IRAK1 (interleukin 1 receptor associated kinase 1): Kd 240.0 nM
